# Chlordecone

Organism: Homo sapiens
Source: Harmonizome dataset CTD Gene-Chemical Interactions
Set type: chemical
Association: gene-chemical associations by manual literature curation
Measurement: association by literature curation

An organochlorine compound with insecticidal activity. (Chemical Entities of Biological Interest Ontology, CHEBI_16548)

Genes (30):
HSPA5, PRKCB, CXCR4, ABCB1, NR1I2, JUP, POU5F1, VCAM1, ESR1, SCARB2, GPER1, AKR1C4, SELENBP1, AR, CYP3A4, ENO1, ESR2, ABCG2, NFKB1, ALB, PRDX1, ABCC2, CXCR5, APOA1, PGR,
CTNNB1, B3GALT5, ICAM1, CYP2B6, CDH1

Link: http://ctdbase.org/detail.go?type=chem&acc=D007631
